Organism: Homo sapiens
Source: miEAA, miRBase Family precursor

microRNAs (3):
hsa-mir-219a-2, hsa-mir-219b, hsa-mir-219a-1

microRNA set: mir-219
